auxotrophy (tryptophan)
Saccharomyces cerevisiae S288C, Saccharomyces Genome Database phenotype annotations

Parent terms: is a auxotrophy

Genes whose perturbation gives this phenotype (7):
- TRP1 (phosphoribosylanthranilate isomerase TRP1): unspecified, classical genetics PMID:348687; reduction of function, classical genetics PMID:29127264
- TRP5 (tryptophan synthase TRP5): unspecified, classical genetics PMID:348687
- LEM3 (Lem3p): null, classical genetics PMID:23250744
- TRP3 (bifunctional anthranilate synthase/indole-3-glycerol-phosphate synthase): unspecified, classical genetics PMID:348687
- TKL1 (transketolase TKL1): null, classical genetics PMID:8226984
- TRP4 (anthranilate phosphoribosyltransferase): unspecified, classical genetics PMID:348687
- TRP2 (anthranilate synthase TRP2): unspecified, classical genetics PMID:348687
